Premature aging syndrome
Homo sapiens, Enrichr library DisGeNET

Set type: genes associated with a disease
Resource: https://www.disgenet.org

Genes (91):
ERCC6, ERCC8, GTF2H3, SOD1, A1CF, CREBBP, FGF23, SOD3, AGTR2, RECQL4, SFRP1, ENOSF1, CSH1, MDM2, IL1A, ASIP, EMD, ELK1, TERF2, MMP9, C3, GTF2H5, APP, CISD2, SRF,
ROPN1L, GTF2H1, PGBD3, COPD, NHP2, RAD51, SIRT1, WRNIP1, WRN, CDKN1A, IGFBP3, ROBO3, AMPD1, ERCC4, ASPA, ERCC2, APTX, ATM, CUL4A, CYP27A1, RIMS2, BMAL1, IGF1, SIRT6, PLG,
CAV1, SERPINE1, LMNA, HDAC2, TWNK, KL, TBPL1, HSPA9, BMI1, GTF2H2, ZMPSTE24, SIRT2, NELFE, ASPM, TOP3A, G6PD, CLOCK, HTRA2, BLM, MECP2, BRCA1, TFAM, DKC1, SRSF5, IL1B,
PIN1, CDKN2A, SPRTN, CSH2, COMMD3-BMI1, POLG, BUB1B, NCOR2, ERCC3, VDR, ATG5, CHMP1B, GTF2H4, TP53, SOD2, APOE
